Organism: Escherichia coli K-12
Source: Gene Ontology annotations
Aspect: biological process
Evidence codes: IBA biological aspect of ancestor; IGI genetic interaction

Genes annotated directly (2):
- pfkA (6-phosphofructokinase 1): involved in, IBA
- gpmA (2,3-bisphosphoglycerate-dependent phosphoglycerate mutase): acts upstream of or within, IGI with gpmM PMID:21187861 | involved in, IBA

GO term: canonical glycolysis
The glycolytic process that begins with the conversion of glucose to glucose-6-phosphate by glucokinase activity. Glycolytic processes are the chemical reactions and pathways resulting in the breakdown of a carbohydrate into pyruvate, with the concomitant production of a small amount of ATP.
Identifier: GO:0061621
Parent terms: is a glucose catabolic process; is a glycolytic process through glucose-6-phosphate
